increased atrioventricular cushion size
Mus musculus, Mouse Genome Informatics, Mammalian Phenotype annotations of single-gene genotypes

larger than normal mounds of embryonic connective tissue that bulge into the fetal atrioventricular canal

Identifier: MP:0003808
Synonyms: enlarged atrioventricular cushions; enlarged endocardial cushions; increased endocardial cushion size
Parent terms: is a abnormal atrioventricular cushion morphology

Genes whose perturbation gives this phenotype (11):
- Ccn3 (cellular communication network factor 3): Ccn3<tm1Cabo>/Ccn3<tm1Cabo> PMID:18289368
- Klf3 (Kruppel-like transcription factor 3 (basic)): Klf3<m1Cmhd>/Klf3<+> PMID:23874215
- Pepd (peptidase D): Pepd<dal>/Pepd<dal> PMID:21472842
- Foxp1 (forkhead box P1): Foxp1<tm1Eem>/Foxp1<tm1Eem> PMID:15342473
- Hhex (hematopoietically expressed homeobox): Hhex<tm1Cwb>/Hhex<tm1Cwb> PMID:15459110
- Ptpn11 (protein tyrosine phosphatase, non-receptor type 11): Ptpn11<tm7Bgn>/Ptpn11<tm7Bgn> PMID:19251646
- Zfpm2 (zinc finger protein, multitype 2): Zfpm2<lil>/Zfpm2<lil> PMID:16103912
- Cxadr (coxsackie virus and adenovirus receptor): Cxadr<tm1Dvst>/Cxadr<tm1Dvst> PMID:16079292
- Nf1 (neurofibromin 1): Nf1<tm1Fcr>/Nf1<tm1Fcr> PMID:7926784
- Hand2 (heart and neural crest derivatives expressed 2): Hand2<tm2Eno>/Hand2<tm2Eno> PMID:19211672
- Carm1 (coactivator-associated arginine methyltransferase 1): Carm1<m9Bei>/Carm1<m9Bei> PMID:35736367
